# heat shock protein binding

Organism: Xenopus tropicalis
Source: Gene Ontology annotations
Aspect: molecular function
Evidence codes: IBA biological aspect of ancestor; IEA electronic annotation

Binding to a heat shock protein, a protein synthesized or activated in response to heat shock.

Genes annotated directly (1):
- cdc37 (cell division cycle 37): enables, IEA; IBA

Genes annotated directly: enables, IEA (5):
dnaja1, dnaja2, dnaja3, dnaja4, dnaja4.2

Genes annotated directly: enables, IBA (10):
hspa9, hspa5, hspa1a, hspa8, hsp70, hspa13, hspa1l, hspa2, dnajc9, hspa1b

Further genes annotated to more specific terms (21):
ahsa1 dnajb12 dnajb14 dnajb2 dnajb6 dnajc18 dnajc2 ficd fkbp6 hikeshi pacrg ppef2 ptges3 ptges3l rnf207 st13 stip1 telo2 ttc4 unc45a unc45b

Identifier: GO:0031072
Parent terms: is a protein binding
Child terms with annotated genes: Hsp70 protein binding (16); Hsp90 protein binding (11)
